Organism: Arabidopsis thaliana
Source: Gene Ontology annotations
Aspect: biological process
Evidence codes: IMP mutant phenotype

Genes annotated directly (1):
- RPN10 (regulatory particle non-ATPase 10): acts upstream of or within, IMP PMID:12671091

Further genes annotated to more specific terms (3):
BRI1, CPD, EMS1

GO term: stamen formation
The process that contributes to the act of giving rise to the stamen. This process pertains to the initial formation of a structure from unspecified parts.
Identifier: GO:0048455
Parent terms: is a floral organ formation; part of stamen morphogenesis
Child terms with annotated genes: anther wall tapetum formation (3)
